# X-linked thrombophilia due to factor IX defect

Organism: Homo sapiens
Source: Alliance of Genome Resources disease annotations
Evidence codes: IAGP association of genotype and phenotype

A thrombophilia characterized by normal levels of F9 antigen, but very high levels of F9 activity that has material basis in hemizygous gain of function mutation in F9 on chromosome Xq27.1.

Associated genes (1):
- F9 (coagulation factor IX): implicated, IAGP

Identifier: DOID:0111899
Synonyms: THPH8; THROMBOPHILIA, X-LINKED, DUE TO FACTOR 9 DEFECT
Parent terms: is a X-linked monogenic disease; is a thrombophilia
